Organism: Gallus gallus
Source: Gene Ontology annotations
Aspect: cellular component
Evidence codes: IBA biological aspect of ancestor; IEA electronic annotation; ISS sequence or structural similarity

Genes annotated directly (6):
- ASB7 (ankyrin repeat and SOCS box containing 7): part of, IBA; IEA
- CUL5 (cullin 5): part of, IBA; IEA
- ELOB (elongin B): part of, IBA; IEA
- KLHDC1 (kelch domain containing 1): is active in, IEA
- LRRC41 (leucine rich repeat containing 41): part of, IBA
- PCMTD1 (protein-L-isoaspartate (D-aspartate) O-methyltransferase domain containing 1): part of, ISS

Genes annotated directly: part of, IEA (9):
- ANKRD9 (ankyrin repeat domain 9)
- ASB11 (ankyrin repeat and SOCS box containing 11)
- ASB4 (ankyrin repeat and SOCS box containing 4)
- ASB9 (ankyrin repeat and SOCS box containing 9)
- LRRC58 (leucine rich repeat containing 58)
- RBX1 (ring-box 1)
- RNF7 (ring finger protein 7)
- SOCS2 (suppressor of cytokine signaling 2)
- SOCS7 (suppressor of cytokine signaling 7)

GO term: Cul5-RING ubiquitin ligase complex
A ubiquitin ligase complex in which a cullin from the Cul5 subfamily and a RING domain protein form the catalytic core; substrate specificity is conferred by an elongin-BC adaptor and a SOCS/BC box protein.
Identifier: GO:0031466
Synonyms: CDL5 complex; CRL5 complex; cullin-RING ligase 5
Parent terms: is a cullin-RING ubiquitin ligase complex
